Chromosome 19
Gallus gallus, miEAA, miRBase Chromosomes mature

microRNAs (49):
gga-miR-12233-3p gga-miR-12233-5p gga-miR-12234-3p gga-miR-12234-5p gga-miR-12235-3p gga-miR-12235-5p gga-miR-12236-3p gga-miR-12236-5p gga-miR-130c-3p gga-miR-130c-5p gga-miR-132a-3p gga-miR-132a-5p gga-miR-132b-3p gga-miR-132b-5p gga-miR-132c-3p gga-miR-132c-5p gga-miR-1354 gga-miR-142-3p gga-miR-142-5p gga-miR-144-3p gga-miR-144-5p gga-miR-1567 gga-miR-1585 gga-miR-1587 gga-miR-1592
gga-miR-1666 gga-miR-1689-3p gga-miR-1689-5p gga-miR-1696 gga-miR-1697 gga-miR-1698 gga-miR-21-3p gga-miR-21-5p gga-miR-212-3p gga-miR-212-5p gga-miR-2184a-3p gga-miR-2184a-5p gga-miR-2184b-3p gga-miR-2184b-5p gga-miR-22-3p gga-miR-22-5p gga-miR-301b-3p gga-miR-301b-5p gga-miR-451 gga-miR-6585-5p gga-miR-6592-3p gga-miR-6639-5p gga-miR-7444-3p gga-miR-7444-5p
